Organism: Saccharomyces cerevisiae
Source: YeastEnrichr library PPI Hubs BioGRID 2018
Set type: interaction partners of the named gene

Genes (71):
ASF1, ATG11, BFR1, BUD2, CCR4, CDC28, CDC7, CHM7, CRM1, DHH1, DSN1, GIM4, GIS2, GTR1, HHF1, HRR25, IKS1, KCC4, KIN28, KXD1, LIF1, MCO14, MDH3, MIC19, MMS22,
MPT5, NAB2, NMD2, NNF2, NSI1, ORC1, PDE2, PDR8, PRP43, PUF2, RAD50, RBS1, RET1, RIX1, RPA12, RPA135, RPA190, RPA34, RPA43, RPA49, RPB10, RPB3, RPB5, RPC17, RPC25,
RPC31, RPC34, RPC40, RPC53, RPC82, RPO26, RPO31, RRN3, SGV1, SIR2, SLF1, SMY1, SPB4, STE11, TOM1, TSC11, UBP3, ULP1, VAM6, YGRCTY1-2, YJL113W

Gene list: RPC19
